Organism: Sus scrofa
Source: Gene Ontology annotations
Aspect: molecular function
Evidence codes: IBA biological aspect of ancestor

Genes annotated directly (1):
- MAS1: enables, IBA

Further genes annotated to more specific terms (2):
AGTR2, AGTR1

GO term: angiotensin receptor activity
Combining with angiotensin to initiate a change in cell activity.
Identifier: GO:0001595
Parent terms: is a G protein-coupled peptide receptor activity
Child terms with annotated genes: angiotensin type I receptor activity (1); angiotensin type II receptor activity (2)
